PMC9849279-41467 2023 35937 MOESM6 ESM.xlsx-Down-regulated-human Homolog
Homo sapiens, Enrichr library Rummagene signatures

Study: PMC9849279
Set type: gene sets mined from supplementary tables of open-access papers
Resource: https://rummagene.com/

Labelled down (394):
MLXIP, HGS, CTTN, GLUL, WNT4, AQR, ARGLU1, TAF4, TUBA1C, FKBP2, H2AC4, HNRNPA2B1, ARAP1, CRISP2, KIF23, CFDP1, MYL12A, FAM50A, UBC, CDC5L, ZNF486, SF1, H2AC8, PPP4R2, NELFB,
ZNF735, PRPF3, EIF4E1B, TTLL13, NKX1-1, TLX3, SF3B4, BARHL2, DTL, NR2E1, TARBP2, RTF1, AXIN1, NKRF, SMARCC2, YBX3, CNN3, HMGB2, DDX46, ADRM1, TMEM184C, HOXD9, SERBP1, CHERP, HNRNPK,
SMAP2, NKX2-4, FAF2, TTN, RASEF, CHRNA2, PRPF40A, FZD10, TIA1, IGFALS, RNF150, ING2, CPLX1, CHMP2A, ZC2HC1A, MPHOSPH8, ANK1, RNASEH1, TRAF2, SCLT1, TFDP3, ZFR, TPM1, MYRIP, RBM19,
LEO1, HSPG2, MPI, BRD4, MEIS2, SFSWAP, SH3KBP1, COL4A2, METAP2, SNRPB2, ZNF207, PDZD4, SEL1L, SNAP25, DGCR8, TRIM2, FANK1, ESPL1, RNPS1, NCALD, LENG8, ZNF722, TBX2, PAF1, NFYA,
USP6NL, SMTN, ALX4, CCAR1, CNN2, RBMS1, VPS16, FOXK1, MARK2, NUDT9, SMC3, ZNF506, CALM2, HYOU1, CACTIN, POU4F3, WARS1, RABL6, U2SURP, RBPJ, ACYP1, DDX27, PSMC2, TUBB, PIN4,
TFG, COL24A1, SNRNP70, LASP1, RIMBP3B, HIVEP3, ZNF106, TLK1, ARF1, PCDH1, SRSF4, PLPP3, ZNF142, SRPK2, PLEKHG1, KATNIP, YBX1, MYL12B, PDCD6IP, MX1, CHCHD10, TSTD1, ST13P5, ARID4B, RASSF1,
CDC6, ALPL, NME6, ALDH2, SMARCE1, JPH3, SAP30BP, HMBS, RGS3, ARID1B, PIAS2, KIF26A, EMSY, NOTUM, WBP11, ADPRM, TEAD3, PIM1, ESF1, KIAA0513, TRAF6, RNASET2, TSHZ3, SHF, NPEPL1,
RIOK2, HOXC4, CTSL, ATAT1, BICD1, SDR9C7, ASTL, MCAT, TCERG1, MAX, DDX49, MAP3K3, HNRNPUL1, PCDH9, PAFAH1B1, PPP1R16B, RBM10, NVL, MAGI3, CLINT1, PSMC1, TEX14, VIRMA, CNBP, CTSV,
PCDH11X, EIF1AX, CDK11A, ENAH, MYF5, NCBP2, PAXIP1, SOX21, RIMBP3C, YPEL2, ANKRD29, CRISP3, ST13, SMARCA4, DVL3, MDC1, SH3BP5L, HEY2, KIF3A, SYT1, TRA2B, VAMP2, CXXC1, STX1B, ZNFX1,
SNRPC, TOP2B, PDE1C, SOX2, CDK11B, MMP19, BAK1, AAMDC, UBQLN1, POU2F2, NYX, ABI2, ANKDD1B, NFYB, UQCRHL, RBCK1, MACO1, SOX5, RIMBP3, PRKAR1B, KCNC1, MTSS1, RAC1, GATAD2A, UTP14C,
ERG, MSN, HRAS, GADD45GIP1, CSTF2, KCNC2, AGAP3, SEMA5B, ELAVL2, YLPM1, GNL2, NCK2, MED1, VIL1, KLKB1, HCFC1, NCBP2L, PRPF8, UBE2S, ESRP1, NTN1, RAPH1, DNASE2B, PMM2, HMGB1,
VAV2, HSPA8, KIF5B, PHAX, ZC3H8, TDRD3, APMAP, STOM, EPHB1, SCAF4, ZNF236, RASD1, PCF11, TUBA3C, NFIA, DLX1, NFIB, EPN2, PLSCR1, MLX, PCDH11Y, CRAMP1, SOX14, TAF3, EXOSC10,
ETS2, ENKUR, AGGF1, SMG7, RNF38, RBM25, MBNL1, RBM17, TUBA3D, AGAP1, DDX4, SELENOS, MX2, HCN4, DSCAML1, TNIK, SREK1, EGR3, ST13P4, KAZN, SKI, MLLT10, TRAF3, TRMT2A, IRX2,
ASS1, TNNT3, HOXB7, SASS6, SPON1, PSIP1, GIT1, MTSS2, WDR33, CCDC63, SRR, ZRANB2, TFDP1, EIF1AY, AXIN2, HCLS1, CSRP1, PRKCD, TPPP3, LSM14A, MRE11, BCKDHA, ZMIZ2, PTPN13, MYL9,
POU6F2, NDUFA12, GPT2, TDG, SIX3, QTRT1, BPTF, SH2D5, IMPDH2, RIGI, PTPRG, TAOK1, SP3, ATP5IF1, RBBP6, WDR70, SYAP1, NKX6-1, DMAP1, CC2D1A, UQCRH, RCC1, IMMT, ACIN1, ADAM9,
TRAF4, ZNF679, XRN2, UTP14A, CELA1, TNNI2, PPFIA2, KIRREL1, PGD, PLG, HDLBP, STAT5A, WNT1, HVCN1, RAB8A, PHETA1, LIN54, GTF2H1, RERE
